microRNA set: Edem3
Species: Mus musculus
Database: miEAA, miRTarBase mature

microRNAs (7):
mmu-miR-3064-3p mmu-miR-362-3p mmu-miR-495-3p mmu-miR-1192 mmu-miR-34b-5p mmu-miR-329-3p mmu-miR-1264-3p
